Organism: Mus musculus
Source: Mouse Genome Informatics, Mammalian Phenotype annotations of single-gene genotypes

Genes whose perturbation gives this phenotype (30):
- Lifr (LIF receptor alpha): Lifr<tm1Imx>/Lifr<tm1Imx> PMID:28334964; Lifr<tm1Imx>/Lifr<+> PMID:28334964
- Scg5 (secretogranin V): Scg5<tm1Led>/Scg5<tm1Led> PMID:12021197
- Rxfp2 (relaxin/insulin-like family peptide receptor 2): Rxfp2<m1Lja>/Rxfp2<m1Lja> PMID:20963592; Rxfp2<tm1a(EUCOMM)Wtsi>/Rxfp2<tm1a(EUCOMM)Wtsi> PMID:23100620; Rxfp2<tm1Aia>/Rxfp2<tm1Aia> PMID:23100620
- Kctd13 (potassium channel tetramerisation domain containing 13): Kctd13<em1Djla>/Kctd13<em1Djla> PMID:36196997; Kctd13<em1Djla>/Kctd13<+> PMID:36196997
- Ptch1 (patched 1): Ptch1<mes>/Ptch1<mes>
- Hmga2 (high mobility group AT-hook 2): Hmga2<pg>/Hmga2<pg> PMID:14794889
- Lhcgr (luteinizing hormone/choriogonadotropin receptor): Lhcgr<tm1Hht>/Lhcgr<tm1Hht> PMID:11145748; Lhcgr<tm1Zmlei>/Lhcgr<tm1Zmlei> PMID:11145749
- Gnrhr (gonadotropin releasing hormone receptor): Gnrhr<hh>/Gnrhr<hh> PMID:15625238
- Epha4 (Eph receptor A4): Epha4<rb>/Epha4<rb>; Epha4<rb-2J>/Epha4<rb-2J>
- Dhh (desert hedgehog): Dhh<tm1Amc>/Dhh<tm1Amc> PMID:11090455
- Parl (presenilin associated, rhomboid-like): Parl<tm1.1Bdes>/Parl<tm1.1Bdes> PMID:16839884
- Arid5b (AT-rich interaction domain 5B): Arid5b<tm1Pjh>/Arid5b<tm1Pjh> PMID:11483573
- Ret (ret proto-oncogene): Ret<tm11(RET)Jmi>/Ret<tm11(RET)Jmi> PMID:16452504
- crsp (cryptorchidism with white spotting, deletion region): crsp/crsp PMID:11353515; crsp/crsp PMID:23100620
- ww1: ww1/ww1 PMID:12955145
- Hoxa10 (homeobox A10): Hoxa10<tm1Ipc>/Hoxa10<tm1Ipc> PMID:7667266
- Mecp2 (methyl CpG binding protein 2): Mecp2<tm1.1Bird>/Y PMID:11242117
- Hoxa11 (homeobox A11): Hoxa11<tm1Ssp>/Hoxa11<tm1Ssp> PMID:7789268
- Foxp3 (forkhead box P3): Foxp3<sf>/Y; Foxp3<sf>/Y PMID:2053595; Foxp3<sf>/Y PMID:2320565
- us (urogenital syndrome): us/us PMID:7906966
- Hmgb2 (high mobility group box 2): Hmgb2<tm1Meb>/Hmgb2<tm1Meb> PMID:11262228
- Rnf148 (ring finger protein 148): Rnf148<em1(IMPC)Ccpcz>/Rnf148<em1(IMPC)Ccpcz>
- Dlg1 (discs large MAGUK scaffold protein 1): Dlg1<tm1Taki>/Dlg1<tm1Taki> PMID:17435047
- Insl3 (insulin-like 3): Insl3<tm1Par>/Insl3<+> PMID:10391220; Insl3<tm1Imad>/Insl3<tm1Imad> PMID:10319319
- Xpl (X-linked polydactyly): Xpl/Y PMID:7391545
- Lbr (lamin B receptor): Lbr<ic>/Lbr<ic>
- Arb2a (ARB2 cotranscriptional regulator A): Arb2a<Tg(Tyr)TpNpin>/Arb2a<Tg(Tyr)TpNpin> PMID:29311329
- Gnrh1 (gonadotropin releasing hormone 1): Gnrh1<hpg>/Gnrh1<hpg> PMID:198666
- Ar (androgen receptor): Ar<Tfm>/Y PMID:5452809; Ar<tm1.1Verh>/Y PMID:14745012; Ar<tm1.1Reb>/Y PMID:14701682; 3 more
- Nog (noggin): Nog<tm1Amc>/Nog<tm1Amc> PMID:18028901

Further genes annotated to more specific terms (7):
Lrp2 Bmp5 Nhlh2 Fkbp4 Hoxa Mettl13 Dnajc5

Phenotype: cryptorchism
failure of one or both of the testes to descend into the scrotum around the time of birth
Identifier: MP:0002286
Synonyms: abdominal testes; absence of scrotal testes; cryptorchidism; undescended testes
Parent terms: is a abnormal testis morphology
Child terms with annotated genes: unilateral cryptorchism (7); bilateral cryptorchism (9)
